Organism: Drosophila melanogaster
Source: FlyBase phenotype annotations (phenotypic class, or the anatomical structure affected)

Genes whose perturbation gives this phenotype (1):
- nub (nubbin): nub<2> PMID:7768195; nub<Prl> PMID:7768195; nub<1> PMID:7768195

Phenotype: anterior notal wing process
Anteriorly located process of the scutum that extends to into the wing hinge where it articulates with the 1st axillary sclerite. It bares a cluster of 3 campaniform sensilla.
Identifier: FBbt:00004585
Synonyms: ANWP
Parent terms: is a notal wing process
